Organism: Homo sapiens
Source: Enrichr library WikiPathway 2023 Human
Set type: genes taking part in a curated pathway
Resource: https://www.wikipathways.org/

Genes (9):
CD14 CD163 CD68 CD74 CD83 CD86 F3 LYZ RAC2

Set: Macrophage Markers WP4146
